GO term: resolution of meiotic recombination intermediates
Species: Mus musculus
Database: Gene Ontology annotations
Description: The cleavage and rejoining of intermediates, such as Holliday junctions, formed during meiotic recombination to produce two intact molecules in which genetic material has been exchanged.
Identifier: GO:0000712
Parent terms: is a meiosis I cell cycle process; part of reciprocal meiotic recombination
Aspect: biological process
Evidence codes: IBA biological aspect of ancestor; IEA electronic annotation; IMP mutant phenotype; ISO sequence orthology; ISS sequence or structural similarity

Genes annotated directly (8):
- Cenps (centromere protein S): involved in, ISS; IBA; IEA
- Cenpx (centromere protein X): involved in, ISS; IBA; ISO
- Fancm (Fanconi anemia, complementation group M): involved in, ISS; IEA; ISO
- Hfm1 (helicase for meiosis 1): acts upstream of or within, IMP (occurs in spermatocyte) PMID:23555294 | involved in, IBA
- Meiob (meiosis specific with OB domains): involved in, IMP PMID:24068956; IMP PMID:24240703; IBA
- Mlh1 (mutL homolog 1): acts upstream of or within, IMP PMID:10385520; IMP PMID:12217320
- Shoc1 (shortage in chiasmata 1): involved in, IMP PMID:29742103; IEA; IBA
- Tex11 (testis expressed gene 11): acts upstream of or within, IMP (occurs in spermatocyte) PMID:18316482

Genes annotated directly: involved in, IBA (9):
Ankle1 Eme1 Eme2 Ercc4 Mus81 Rmi1 Slx4 Top2a Top2b
